Disease: MECOM-associated syndrome
Species: Homo sapiens
Database: GenCC gene-disease validity submissions
Identifier: MONDO:0100458

Genes (1):
- MECOM (MDS1 and EVI1 complex locus): definitive (autosomal dominant, ClinGen) PMID:1893871 PMID:17029558
